PD232390
Homo sapiens, Probes & Drugs

Targets (8):
- ATG4B (autophagy related 4B cysteine peptidase): biochemical pActivity 5.37
- KMT2A (lysine methyltransferase 2A): biochemical pActivity 4.55
- L3MBTL1 (L3MBTL histone methyl-lysine binding protein 1): biochemical pActivity 4.65
- MAPT (microtubule associated protein tau): biochemical pActivity 4.85
- MEN1 (menin 1): biochemical pActivity 4.55
- NOD2 (nucleotide binding oligomerization domain containing 2): biochemical pActivity 4.79
- PLA2G1B (phospholipase A2 group IB): biochemical pActivity 5.61
- RORC (RAR related orphan receptor C): biochemical pActivity 5.25
